# eukaryotic initiation factor 4e binding

Organism: Homo sapiens
Source: Harmonizome dataset GO Molecular Function Annotations 2015
Set type: molecular function

Interacting selectively and non-covalently with eukaryotic initiation factor 4E, a polypeptide factor involved in the initiation of ribosome-mediated translation. (Gene Ontology, GO_0008190)

Genes (7):
- EIF4EBP1 (eukaryotic translation initiation factor 4E binding protein 1)
- OTX2 (orthodenticle homeobox 2)
- LARP1 (La ribonucleoprotein 1, translational regulator)
- EIF4EBP3 (eukaryotic translation initiation factor 4E binding protein 3)
- EIF4EBP2 (eukaryotic translation initiation factor 4E binding protein 2)
- DDX3X (DEAD-box helicase 3 X-linked)
- HHEX (hematopoietically expressed homeobox)

Link: http://amigo.geneontology.org/amigo/term/GO:0008190
